# GOBP_COPPER_ION_TRANSPORT

Organism: Mus musculus
Source: MSigDB 2026.2.Mm, GO biological process

copper ion transport

Members (15):
Atox1, Atp7a, Atp7b, Fkbp4, Mmgt1, Mmgt2, Slc11a2, Slc30a1, Slc31a1, Slc31a2, Slc39a11, Slc46a3, Steap2, Steap3, Steap4

Exact source: GO:0006825
